Organism: Homo sapiens
Source: CellMarker 2.0
Tissue: Breast
Condition: normal

Marker genes (4):
- CD68 (CD68 molecule): experiment (PMID 33950524)
- ITGAX (integrin subunit alpha X): experiment (PMID 33950524)
- CD14 (CD14 molecule): experiment (PMID 33950524)
- ITGAM (integrin subunit alpha M): experiment (PMID 33950524)

Cell type: Myeloid cell, Breast
Cell Ontology: CL:0000763
Papers: A single-cell RNA expression atlas of normal, preneoplastic and tumorigenic states in the human breast. The EMBO journal 2021 (PMID 33950524)
